# MEAF6 (MYST/Esa1 associated factor 6)

Organism: Homo sapiens
Source: ChIP-Atlas target genes
Method: ChIP-seq peaks within 1 kb of the transcription start site, averaged over public experiments; at most 1,000 genes are listed

Genes ranked by mean peak score (1000):
EIF4A2, IRF2BP2, ATP1B3, NFIA, EIF4G1, MSL2, SMC4, JMJD1C, SLC1A5, EIF5A, SYNCRIP, SRSF2, CDCA4, YEATS2, NBPF1, ATP11B, USP1, PLOD2, SPEN, CITED2, SPRY2, GNB4, ARHGAP35, MAGEF1, TCF21,
TBXAS1, HIPK2, PHC3, HNRNPA0, USP25, DCUN1D1, CEP63, ANAPC13, PHC2, CD34, MAML1, TFDP2, PSMD2, HNRNPAB, HNRNPU, RNF7, HNRNPUL2, EEF1A1, PKDCC, UQCRFS1, ELL, CPSF6, PITX1, EPHB3, RPL13,
ZFP36L2, BAZ1B, LBR, FBXO11, C21orf91, PSMA7, ZNF639, MFSD11, HSP90AA1, RAN, AGO2, CLIC4, ACSL3, SS18L1, RAC1, AKIRIN2, RHEB, REEP3, YTHDF1, STRN4, FKRP, ZBTB38, PPP1CB, ADGRL2, AGFG2,
OAZ1, ADRM1, LOC100289561, CDKN1B, AP2M1, MARCHF6, SLC25A36, FHL3, EIF3B, RBBP6, DIDO1, PIK3CA, CSNK1A1, YWHAG, ARF1, TRIM24, PPP4R3A, TRAF3, PRDM10, RYK, ZNF282, EIF4A1, ZFHX3, KHSRP, MED26,
STIM2, CHPF2, CDKN2C, MKRN1, TBC1D10B, STIP1, GGPS1, ARID4B, CHODL, MKI67, PPP5D1P, CALM3, BTG3, ZCCHC3, ELP5, CTDNEP1, TRPS1, CYC1, SMAD5, ADAR, E2F1, TOP2B, SENP6, MICOS10-NBL1, MICOS10,
PTBP1, ARHGAP39, PDCD6, HNRNPF, AGAP3, TBCA, GMEB2, APLP2, UBE3C, MCL1, OGFR, SMARCD2, UPF1, EIF4H, HNRNPR, TLK2, SPRY1, PLSCR1, KHDRBS1, DMWD, ATP1B1, SRRT, UBE2H, PCOLCE2, BANP,
SOCS5, SYPL1, CAPZA2, IER5, PPP2R5A, PLSCR4, PDIA4, ZSWIM7, TTC19, RPLP1, BTBD1, STK17A, DNAJC5, UBN2, OXR1, LONP1, CATSPERD, PRC1, MCU, DYNC2I1, MARK3, WDR26, TOB1, SMNDC1, PRDM2,
STRN3, AP4S1, TNPO1, MDFIC, WASL, ERBIN, RBM26, MACROH2A1, SUMO2, VRK1, MBD3, RPL8, TPM4, TMEM248, STYXL1, HMGA2, NSMAF, ZKSCAN1, GOLPH3, SDHA, CCDC127, OTULIN, GIGYF1, PELI1, SLC30A5,
SET, VDAC1, SRPK1, FHIP2A, RPS19, LRPPRC, TSHZ1, COLGALT1, EIF2S2, XBP1, CUEDC1, ARGLU1, SPRY4, RWDD2B, LUC7L3, UBE2J1, HINT1, RPL18A, VDAC3, LRP5, ATP2A2, TMEM131, NAA25, CTPS1, POM121C,
MARVELD1, USP7, ACBD3, RNF169, CHSY1, BMPR1A, RERE, CCT5, ATPSCKMT, RPS7, KDM2A, RPS21, RBPMS, URGCP-MRPS24, URGCP, WEE1, PRRC2B, RCC2, INPPL1, USP10, RBM33, CNOT6L, SKP1, PRKD2, MARK2,
RAF1, BASP1, NCOA6, IGF2BP2, EIF5, RPS15, TCERG1, PPA1, CHAF1A, KDELR2, GID8, PPP3R1, ZNF746, C1QBP, ARSB, RPS8, KAT6A, HMGCR, ICE1, HDGF, PPP1R13B, CUL3, SRSF7, LARP1, EPS15L1,
DDX19B, AARS1, PGAM1, WDR43, CAB39, DICER1, FGFR2, NIBAN1, PTEN, KLLN, KDM3B, LSM14B, PIK3CB, TOMM40, TP53BP2, METTL9, ILKAP, DNAJB6, KIF23, FAIM, SLC71A1, CANX, FANCA, PSPH, CCT6A,
ZNF512B, PPIA, PAM, NDFIP1, POM121, MTA2, PAIP1, PRPF19, G3BP1, CEP170, CUL1, TNKS2, HAND1, THAP12, GVQW3, DYNC1H1, EIF2AK3, PTGIS, BPNT2, CAMSAP2, HOXA11, H2AX, DAZAP1, COP1, FOXK2,
BRD4, PTPN9, NFYB, CAPRIN1, DYNLL2, SIX1, ELOVL5, GABPA, ATP5PF, ZC3H7B, RANGAP1, UHMK1, PCNX1, MIER3, PKNOX2, CBFB, VKORC1L1, MYCBP2, CHORDC1, PABPC4, CA2, SLC37A3, FANK1, ZMAT3, NSD2,
BTF3, GUCY1A1, OAF, TRMT2A, RANBP1, NIPBL, GRK2, VPS4A, POFUT1, PLAGL2, CSNK2A2, ZNF398, JPT1, MPRIP, ZNF346, DYRK1A, ATN1, VPS54, PPP2R3A, SLC4A7, RAD21, EIF3A, USP24, TRA2B, GEMIN4,
USP36, BRD3, ATAD2, HMGB1, SLTM, RNPEP, VAMP2, HNRNPUL1, IMPDH1, NR2F6, GALNT7, CCNE1, GOLGA7, SBNO1, WHAMM, TPRA1, RPL10A, GSPT1, PPM1B, DEGS1, MAP1LC3B, FBXO31, BRAF, WWP1, TLE4,
WNK1, NFIB, UBE2Q1, TAF4, SSH1, UQCRH, LRRC41, LRIG3, ARL8A, RNF145, RNF126, EZH2, PABPC1, SCARB1, CCZ1, KMT5B, ZNF800, PRDX6, USP13, RABEP1, ASF1A, PRKD3, LSM14A, AP3D1, MLLT1,
RBM17, SAFB2, SAFB, WRNIP1, NAA16, MTRF1, CNIH4, RTN4, MEPCE, CXADR, HECTD1, MAP2K4, GSTO1, TOP1, KIF1B, ACTR2, MTA1, FADD, SLBP, SLC25A40, SETD5, DBF4, FBXW4, TTC9C, NUFIP2,
DYRK2, ANP32E, PLAGL1, APP, AKR1B1, PTK2, HSF2, PUM2, INSIG1, ARID1B, GOT2, FNDC3B, RELT, PAXBP1, C5orf24, TM9SF3, RBAK-RBAKDN, RBAK, SLC7A1, STAG1, TMEM183A, MIA3, EXOSC6, SNX5, MGME1,
TAPT1, PPP1CC, PDF, ANAPC7, DVL3, NRF1, TRIB1, PPP1R37, MEIS2, MYH10, ZMYND11, PHRF1, FDX1, DPF2, CYREN, VWA8, CKS2, YBX1, LMNB1, EGLN1, FNBP4, FOXD1, ZC3HAV1, MCMBP, DEK,
SLC25A3, TCFL5, SRSF10, ST7, GATAD1, BSG, EPB41L2, GABPB1, UBE2D2, PPP4C, SPATS2L, SLC38A2, REST, HSPA9, RPL14, LYPLA1, RPLP0, PRICKLE1, FAM120A, TEX10, ANAPC11, ALYREF, SERBP1, RPS15A, ROCK2,
MTMR12, FNBP1, PPP6R3, KCMF1, MACROH2A2, BLOC1S3, UBXN4, MAPK14, PPP1R35, HECA, UBA52, MAZ, ZFR, EEF2, BMP2K, PRDX1, FAM131A, BAG3, SOCS6, ZNF425, ATL2, NEK6, ZNF598, IMP3, ELK4,
UVRAG, TRIM11, YBX3, SRPK2, MLXIP, CREBZF, SLC35B4, SIMC1, ABCC1, VDAC2, KCTD3, CCZ1B, ZNF629, ZNF592, USP3, FOXF1, TTC9, NPTN, ACTA2, RCN2, RASA2, REXO1, MLEC, MAP1S, SBNO2,
SLK, OSBP, HNRNPLL, REPS1, MCM4, MIDEAS, HMGB2, PIM3, ACTR3B, PRKCI, MAPK1, H3-3B, B3GNT5, DUSP6, ADIPOR1, YTHDF2, ZCCHC8, SPPL3, TMEM41A, LMBR1, RHOB, KPNA2, LMNB2, RC3H1, PSKH1,
TARBP1, TPI1, MATR3, CNOT3, SOX4, EEF1AKMT4-ECE2, EEF1AKMT4, ALG3, MAPKAPK5, ZBTB44, TCF12, PSMD3, SUZ12, MAPKAPK2, SEC61A1, RNF103-CHMP3, RMND5A, NRIP1, HSF1, BOP1, SRF, FAM120AOS, TLCD3A, SUGP1, PLEKHF2,
MAU2, PFN1, ADGRA2, PTP4A2, FAM110B, TBL2, SLC20A1, RSBN1L, AKIRIN1, ATP6V0C, USP6NL, SEPTIN9, ZNF652, CLPTM1, PKM, ENO1, ARF6, MSANTD2, LRIG1, PDXP, NAA38, CHD3, PDXDC1, BRD1, WAPL,
IDE, SFPQ, PDIA6, SRRM1, MTDH, SAP30, CABLES2, ZFX, EIF2B5, ZNF862, CACYBP, SNX9, PURB, EIF4EBP2, WDR27, C6orf120, DOP1B, ARHGDIA, ASAP2, PSMA1, OTUD3, IREB2, XPO6, TIGD6, MAT2A,
KPNA3, HMGXB3, EEA1, ZNF3, REPIN1, ITSN2, AZIN1, RPL22, DOT1L, RAB21, ARHGAP17, ADNP, UBE2V1, TCF3, ARMC8, STAU1, SPTBN1, CNOT6, N4BP1, CCAR1, KCTD12, POU2F1, RAVER2, GATAD2A, PKD1,
OSBPL2, SSRP1, NFATC3, MEF2A, ZC3H4, RNF216, RNF10, TMSB10, HASPIN, AFF4, LPCAT1, TCP1, PHF3, MYPOP, BRD2, TKFC, DDB1, SEPHS2, SF1, MEIS1, MAP2K2, RB1CC1, AMD1, PHB2, ZFYVE16,
ALKBH5, PPM1D, EDEM1, PKNOX1, USP34, SMC3, ADCY3, YWHAZ, GLRX3, PAXIP1, PACS2, CADPS2, BRF1, SMIM19, SLC20A2, ARHGEF12, TPP2, FURIN, CLUH, PNRC1, CDIPT, MAP3K21, ZDHHC5, SUGP2, ARMC6,
UBE2D1, IFFO1, HSP90AB1, TICRR, SOD2, DAP, SHTN1, MRPS30, DZIP1L, PDS5B, PSMD7, RPS2, PDAP1, BUD31, YWHAQ, DMTF1, C19orf12, ADO, KLHL23, TSPYL5, CBX3, SNTB2, TRAF5, FCHO2, FBXO21,
ARHGAP5, AEBP2, SUN1, CEBPB, USP12, TTLL12, UBE2O, SNX25, ATXN2L, AANAT, DESI2, AKT1, LPGAT1, INO80D, PDCD7, FOXK1, CAND1, ATP13A3, PHF10, DDX21, ATP13A1, PYCR2, TXNDC11, DOCK7, TRPC1,
LSM11, DDX17, GDNF, SHBG, MTA3, FXR2, DHX15, AMFR, ZFYVE9, ELAVL1, IVNS1ABP, TES, AHCTF1, SLC19A2, DBR1, RBFOX2, ANKLE2, KRCC1, QKI, ARID2, NNT, ASXL1, USP42, GLG1, UBR3,
DYRK3, EFR3A, LEMD3, NAA60, TLCD5, ACTL6A, CDT1, NBL1, DYNLL1, UNC119B, SMO, SPAG9, RDH14, ABCC5, HDGFL3, WDR45B, FAM53B, EIF5A2, VPS36, PLEKHO1, ACYP2, ZBTB46, ZDHHC7, KMT2C, KIRREL1,
NEK7, CEP43, ADPGK, TM2D3, SEC61G, NOM1, MARCHF7, TET1, SREBF2, RPS23, PEBP1, PAM16, ATP6AP1L, ALDOA, CREBBP, NDUFAF6, SUB1, NELFCD, TIRAP, RC3H2, GCLM, EIF4G2, CTNNAL1, ZNF12, GNA13,
CDK13, SMURF2, PSMD11, SEC62, RCC1L, SANBR, NXF1, SIK3, PTMA, ATXN10, ADSS2, OSGIN2, UBE2I, TNS3, FKBP1A, UBE2N, DENND4B, RNF130, P3H1, COX8A, SURF4, UBE2L3, NDUFAB1, UBE2S, PUS1,
CNBP, XPNPEP1, DNAJA2, ZHX1-C8orf76, ZHX1, RGL1, PCBP1, CRKL, ZYG11A, ZBTB8A, ZNF775, TRRAP, FKBP5, UAP1, NUTM2E, CCDC8, ZBED3, TUBD1, SHOC2, RRP7A, RPS6KB1, KDM1A, BBIP1, KHDRBS3, TRAPPC3,
NME2, MAP7D1, ARPC5, SETD3, RNF187, PCIF1, GRK6, CSK, ADAM10, SCYL1, TENT4B, SCAF4, PITPNA, NR2F2, DGCR8, CYTH3, PCSK6, HPGD, SOD1, PTMS, STK24, MCCC1, SKI, NFATC2IP, CRK,
GALNT2, TRAPPC14, HERC4, TRAM1, CRTC3, IDH3A, GDI2, XPR1, PALD1, MED13, DNAJC3, SPATA9, RHOBTB3, SRSF9, EDC4, ETV5, ZFAND5, ZYG11B, MRPL18, PTCH1, SLC71A2, ZFAND2A, LSM8, AKAP11, NFAT5,
CPT2, JAK1, TMEM214, HDGFL2, SRD5A1, ATXN2, PLEKHA1, MAP3K20, PPIF, LMTK2, TMEM201, LAMB1, GTF2IRD2B, DBN1, THOC3, SPPL2B, MAST2, LSM7, ICMT, HMGN1, CFLAR, MAP4K3, FHL2, CCNJ, BLTP3B
